Organism: Homo sapiens
Source: Harmonizome dataset GO Cellular Component Annotations 2015
Set type: cellular component

Genes (786):
G6PC1, FKBP14, POMGNT2, OSBPL5, SACM1L, RNF5, CEPT1, UBQLN4, CALHM1, SIGMAR1, POFUT2, POR, ATP13A4, DDOST, HACD2, RNF121, HSD17B7, MRAP2, ELOVL7, RNF13, TUSC3, C19orf12, ERN1, HSD3B7, MGST1,
UNC93B1, HSD11B1, TMED3, TMCO1, OTOF, TESPA1, PIGH, LPCAT2, PLOD1, GGCX, NFE2L1, TRIQK, DGAT2, CNIH1, SLC17A3, CASQ2, RNF175, KDELR1, TMEM38A, PLD3, LPCAT4, NOTCH4, TLR8, AGTRAP, SLC28A3,
SPCS1, ELOVL2, CANX, JKAMP, SYVN1, SREBF1, ITPR3, CTDNEP1, SHISA3, PIGG, TMTC2, FA2H, JPH3, SERP1, AGPAT1, UCHL1, TMEM132A, ACSL6, CAMK2G, ABCD4, DEGS2, ZW10, SPTLC3, ITPR1, SLC27A4,
VAMP7, CYP2A6, PITPNB, ALG5, OCA2, GPAT4, HSD17B3, TMX1, GPAT3, NAT8, CYP3A43, FMO1, DPM2, PLPP7, SEC24B, TMEM214, CYP26B1, DUOXA2, PTGS2, XBP1, SELENOK, CYP4V2, RHBDD1, XXYLT1, CH25H,
SDR16C5, PIGT, ATL1, PLOD2, SEC22C, TXNDC11, LRRC59, CYP26C1, ABCC6, PPP1R15A, ATP13A1, SEC62, PGAP2, FKBP7, FKBP10, UGT2B4, CYP3A7, GIMAP1, FADS2, KLHL41, VKORC1, EDEM1, UGT2B28, RNF103, HMOX2,
PIGM, C3orf52, DERL2, FXYD3, SEC24C, ERGIC1, ATP11C, CYP2C19, ERGIC3, PDIA5, UGT1A4, CYP19A1, ATP2A2, SEZ6L2, REEP6, APH1A, NOTCH3, DDN, HACD4, RCE1, RHBDF2, NUS1, ERGIC2, RDH16, LPCAT1,
CERS5, FMO4, STING1, RASGRF2, ALG11, DIPK1C, NOTCH1, PNPLA2, NSDHL, ANO5, LPCAT3, IRAG1, TLR3, RIC3, CERS1, PI4KB, DIO1, UGT1A10, RNF185, DPM3, REEP4, RSAD2, ACSL4, SEZ6L, TPTE2,
DIPK1A, PSEN2, UGT2B11, MEST, TMED10, UGT2B15, PIGN, SPTSSA, ELOVL1, SRPRA, GRM6, AGPAT4, P4HTM, CYP2A13, STIM2, DPM1, PTDSS1, DPAGT1, PSKH1, ATF6, ERAP1, ERLIN1, MRAP, LRRC8C, CYP2C8,
ATP2A1, MSMO1, CYP2W1, FKBP4, FKBP2, RAB2A, UPK3A, MOGAT3, GOSR2, VRK2, STS, DTNBP1, PTGDS, CYP2D6, MLEC, LTC4S, LMAN2, LMAN2L, KLHL14, GBA2, CYB5R3, SPTSSB, AGMO, PKMYT1, SRD5A2,
ELOVL5, CAMK2B, PNPLA8, CYP3A4, ACER1, STX17, SEC22A, FKBP9, RAB9A, ALDH3A2, SLC35D1, PIEZO1, ALG3, BOK, GJB1, ALG2, PIGS, CYP4F8, EIF5AL1, SCARA3, PIGO, CYP1A1, CD4, SPCS3, RDH5,
NECAB3, PLD4, SPINK5, PPM1L, SEC23A, CASP4, HRC, TMED1, TBC1D20, CYP4F12, SPTLC2, CERS6, SLC35B1, KSR1, SEC63, LMF2, ITPR2, EXTL1, SERINC5, MLANA, RASGRP1, PTGIS, CLSTN1, RDH10, CARD19,
UBE2J1, VCP, UGT1A5, SRD5A1, ATP2A3, CYP2E1, CNIH2, KDELR2, DST, G6PC3, TMED6, PNPLA6, AGPAT5, LRIT3, ANKS4B, MTDH, USP19, PIGY, GPR37, TMEM147, STX18, EI24, TAP1, SCD, APOB,
WFS1, GJC1, XYLT1, PROS1, CAMK2D, LRAT, SOAT2, CYP39A1, ZDHHC9, TMED2, CYP1A2, MOXD1, SEL1L, TRAM1, EIF2AK3, DEGS1, RPN1, RTCB, CYP4A11, GUCY2C, SLC16A11, TMED9, PIGC, SC5D, PIGZ,
TSPO2, ERLIN2, RINT1, SCFD1, HSD17B12, TMED5, UGT1A3, SGPP1, MAPK8IP1, UBXN4, PANX1, MPDU1, CLSTN3, CYP2F1, MARCHF1, UGT1A7, MGST3, SPPL2C, FITM2, UGT2B10, FKBP3, EPHX1, CYP2J2, DCSTAMP, ORMDL3,
PLP2, EXT1, DHRS7C, PIGP, ERG28, JSRP1, SVIP, VAPA, TMX3, SLC33A1, FKBP11, SRD5A3, ASPNAT, SEC24A, GPSM1, ALG1, TAP2, TRIM13, DUOXA1, SEC31A, CYP17A1, CERS2, TAPBPL, TMED4, UBA1,
MOGAT2, ARMC10, GPAA1, DNAJC1, ALG13, HTRA2, ENTPD2, APOL2, OST4, AADAC, PGRMC1, NOTCH2, ERO1A, SURF4, DNAJB9, GPER1, LSS, CYP4B1, CERS3, HSD17B2, ARHGAP32, PIGF, SERP2, MBTPS1, CERT1,
DHCR24, ICMT, EDEM2, FDFT1, ACSL3, MBOAT1, POMT2, AGPAT3, CYP2B6, PDIA6, SUCO, CPT1C, PIGK, CANT1, TOR1AIP2, SELENOI, NR3C2, HSD3B2, EDEM3, IL15RA, VAPB, PITPNM1, GJA1, SLC9A6, UGT2B7,
CYP21A2, MR1, PJA2, FADS3, SYNE2, TAPBP, CYP4A22, SSR2, ATL3, SEC22B, RAB1A, HACD1, PLA2G4C, EIF5A, IRAG2, ERMP1, DOLK, DIPK1B, GRIA1, CYP3A5, POMT1, VTI1A, DMPK, RYR1, ILDR2,
CYP7A1, FMO3, CYP7B1, GSG1, PEX16, INSIG2, IKBIP, DGAT1, RNF43, PYURF, CDKAL1, G6PC2, KCNA2, SMPD4, TREX1, SOAT1, RAB10, FMN2, TMBIM6, STIM1, PTGFRN, TMEM106C, EIF5A2, SLC27A5, MARCHF5,
RFT1, CHERP, VTI1B, NUP210, SLC37A4, UGT1A1, TMC8, SEC11C, CERS4, SRI, HERPUD1, SLC39A7, PIP4K2B, SGK1, PIGB, PTDSS2, RHO, PSEN1, SDCBP, NDRG4, CYP2S1, GRIA2, PIGA, ORMDL1, ARL6IP5,
STT3A, SGPP2, ART1, USE1, CYP4F3, RETSAT, ALOX5AP, FKBP6, REEP1, ALG8, SLN, SREBF2, B3GLCT, ANTXR2, ACER3, RDH14, YIPF5, RHEB, CYP4F11, KDELR3, PORCN, CLN6, RAB1B, YIPF7, TRDN,
FAR2, PLN, USP17L2, ZMPSTE24, DHRS9, PLD1, MBOAT7, FADS1, MGLL, UGT1A6, CREB3L4, MARCHF2, ANXA7, LPIN3, ERO1B, SCD5, CREB3L1, DHDDS, ACSL5, NOMO2, ERMARD, ZFYVE27, PDCD6, ERP44, CYP4F2,
HACD3, UGT1A8, TECR, FKBP1A, ARV1, SEC24D, PCYT2, DHRS7B, PKD2, LPIN1, SGPL1, HSD3B1, TTYH1, FKBP8, RYR3, ELOVL6, ASPH, TYRO3, DHRS4, CREB3L2, POMK, CLN8, BCAP29, FKBPL, BAX,
NOX4, RDH11, CYP51A1, ATG9A, CLGN, ELOVL3, PCYT1B, MGST2, VKORC1L1, SEC61A2, SQLE, CYP2R1, RPN2, MBOAT4, TMEM174, TTC9B, UBIAD1, SORT1, SLC9A1, PTPN5, SEC11A, HHAT, CYP2C18, PGAP1, EXT2,
CYP2A7, TMEM129, ATP10D, RAB21, HMOX1, JAGN1, SLC33A2, DNAJC14, PREB, UBE2J2, TMPRSS3, DRD1, SSR1, EXTL2, KCNK2, BCL2, FMO5, DOLPP1, JPH2, MOGS, ACSL1, INSIG1, RNF139, KDSR, PEMT,
ORMDL2, DHRS3, TBXAS1, LRRC8D, SLC51A, PLA2G4A, SHISA5, SELENON, AWAT1, PLD2, CLSTN2, HMGCLL1, DAD1, CYP1B1, ATL2, MIA3, MYRF, SPTLC1, UGT2B17, GET1, HMGCR, NCLN, TLR9, AUP1, LNPK,
CYP8B1, ZDHHC6, SCAP, SLC35G1, SEC31B, AKAP6, ATP10B, MBOAT2, AMFR, FKBP5, MX1, AWAT2, EBPL, JPH1, ZDHHC16, DGAT2L6, CYP2C9, PIGQ, KTN1, SLC18A1, LMF1, LMAN1, SLC39A1, PTGES, LPIN2,
PTGS1, HSPA5, EDA, HSP90B1, CISD2, ANKLE2, CSPG5, PLAUR, SPCS2, EVA1A, JPH4, XYLT2, PARP16, CASQ1, CYP26A1, PSENEN, ALG6, LPGAT1, MFSD2A, RAB35, RNF170, TRAM1L1, CDS1, EBP, SEC23B,
CYP4F22, CYP46A1, CREB3L3, TMEM67, YIF1A, MOGAT1, EGFR, SRPRB, ALG14, TMEM208, ALG9, PLA2G2A, RAB2B, MTOR, HHATL, TMC6, SERINC1, POM121, DHCR7, CYP4Z1, TLCD3B, SLC27A2, FITM1, BET1, FKBP1B,
PCYT1A, TRPM8, RNF133, PIGX, TM7SF2, BCAP31, MAN1B1, ERAP2, REEP3, ATP10A, CKAP4, PIGL, IER3IP1, LCLAT1, CREB3, PMEL, PNPLA3, RTN3, FMO2, LCTL, TMEM109, SEC16A, MMP23B, ALG12, SMIM14,
VMA21, DNAJB14, TLR7, RYR2, NOS1AP, PIGW, NRROS, PIGV, CYP2U1, CYP4X1, HPN, SAR1B, TMEM38B, ALG10, TMCC1, DLG1, NAT8B, SHISA2, PIGU, SEC16B, REEP2, CYB5A, SEC61G, UFL1, PLOD3,
AGPAT2, TM6SF2, EXTL3, CDIPT, ATF6B, SEC13, UGT1A9, ABCG1, DDRGK1, ANKRD13C, RHBDF1

Set: endoplasmic reticulum membrane
The lipid bilayer surrounding the endoplasmic reticulum. (Gene Ontology, GO_0005789)
Link: http://amigo.geneontology.org/amigo/term/GO:0005789
